Organism: Homo sapiens
Source: ChEA3 tissue library, lung
Content: genes co-expressed with the factor in samples of this tissue

Co-expressed genes (300):
PNRC1, RAB8B, CREBRF, UBE2D3, SESN1, STAT5A, DNAJB9, SLC71A1, BTG1, CNOT8, CYTIP, SARAF, GPBP1, SLC2A3, SMAP2, GNA13, TERF2IP, SIAH2, PIK3IP1, SYTL3, ELF1, CREM, GBP2, MAP3K8, DUSP10,
PIM2, TSC22D3, RASSF5, TNFRSF1B, ARHGEF3, MYLIP, MAT2B, TANK, ADORA2A, LCP1, NFKB1, RP11-61L23.2, NFIL3, CCSER2, RNF38, ITPKB, KMT2E, AC125232.1, FOXO1, TREX1, CD53, NOD2, HECA, ID2, PTGER4,
KLF6, RHBDD2, DUSP1, PLEKHO2, CLEC2B, RORA, TAP1, CDC42SE2, PPP3CC, FYN, CYRIA, IL2RG, CD300A, CYTH1, PRKCH, IRF2, GYPC, DUSP2, PHF1, IRF8, HLA-E, P2RY10, ZNF410, ORAI1, RAB9A,
DEDD2, PIK3AP1, RSBN1, PLCL2, BMAL1, STX11, DAZAP2, IFNGR1, CSGALNACT2, HLA-B, FGFR1OP2, N4BP2L1, ARID5A, UBC, MAP3K3, CCDC69, LITAF, KLHL28, KLHL24, PPP1R16B, ALOX5AP, SATB1, PDE4A, IL10RB, CYLD,
DRAM2, PIM1, HLA-C, GNA15, DNAJB1, SRGN, PELI1, YPEL5, RHOH, MPZL3, RASGRP1, FBXL3, FBXL5, XBP1, MGAT4A, DOK2, SERPINB9, IKZF5, YPEL2, IRF1, PTK2B, RP11-651P23.4, STAT5B, HLA-A, TXNIP,
ARL6IP5, LAPTM5, PNRC2, PITPNC1, TGFBR3, ELMO2, PIK3R1, ADGRE5, JAK1, PLEKHF2, ZFP36L2, KCNA3, RFTN1, TRBJ2-1, PNPLA8, BTG3, SELENOK, RETREG3, TNFRSF18, TMEM167B, TMEM59, RNF13, MXI1, IGFLR1, EVI2A,
CCNG2, TIFA, MOAP1, LPXN, ZNF654, ARHGDIB, MYO1G, SNRK, IKZF1, GTF2B, STK17A, OSTF1, IRF4, LMBRD1, ABI1, BNIP3L, NFATC1, GOLGA7, SPSB3, C3AR1, TASL, NSMCE3, ARHGAP25, NR1D2, GPR137B,
CMTM6, ANKRD37, DPEP2, EIF4EP2, CALCOCO2, UGP2, PIM3, RPS6KA1, FGD3, LRRC8C, IL16, TXNDC11, P4HA1, MKRN1, XCL1, ITGB2, XCL2, FAM107B, CHST7, ITM2A, NRBF2, IL18R1, MORC3, FRAT2, CSRNP1,
B2M, MVB12B, CD96, SLA, ERP44, SLC7A5P2, ADIPOR1, KLRB1, GNG2, SERINC1, JAML, CD7, IL12RB2, PPM1B, ISCU, GMFG, GFI1, ZHX2, MAPRE2, ADAM8, INPP5D, ZNF394, NR4A2, WTAP, MFNG,
RNASEK, KLF11, BATF, PDE4B, TMEM243, DDIT4, TLR1, CCDC117, HILPDA, PRDM1, FLI1, IL21R, SELPLG, RLF, TPP1, PLCD1, FBXO7, HERPUD1, TRGV9, SNAI3, SH3GLB1, CNBP, EIF1B, DCAF5, C1orf162,
UBE2L6, INSIG1, SMARCA2, RP11-437B10.1, ATF2, NCOA1, PIK3CG, RELB, ZC3H7A, CTBS, EIF4E3, ERN1, CASP1, SAMSN1, UBAP1, PRKCQ, SNX20, TLE4, FEM1C, NR3C1, CORO7, UBE2J1, RIN3, GPR18, ELMO1,
RASSF1, LTA, ZBTB43, TRBJ2-2, HSPA6, RCSD1, CCR7, CD83, TESK2, AGTPBP1, ALDOC, ZNF331, HCLS1, RNASET2, CDC14A, TRBJ1-5, HERPUD2, IL10RA, NFATC2, TBX21, FNBP1, CAT, HLA-DPA1, PPP2R5A, RALGDS

Transcription factor: HBP1 (HMG-box transcription factor 1)
